Organism: Sus scrofa
Source: Gene Ontology annotations
Aspect: biological process
Evidence codes: IBA biological aspect of ancestor; IEA electronic annotation; ISS sequence or structural similarity

Genes annotated directly (3):
- CD44 (CD44 molecule): involved in, IEA
- PDPN (podoplanin): involved in, IEA
- VIL1 (villin 1): involved in, IBA; IEA; ISS

Further genes annotated to more specific terms (3):
- ARPIN (actin related protein 2/3 complex inhibitor)
- KANK1 (KN motif and ankyrin repeat domains 1)
- SRC (SRC proto-oncogene, non-receptor tyrosine kinase)

GO term: regulation of lamellipodium morphogenesis
Any process that modulates the frequency, rate or extent of lamellipodium morphogenesis.
Identifier: GO:2000392
Parent terms: is a regulation of cell morphogenesis; is a regulation of lamellipodium organization
Regulates: regulates lamellipodium morphogenesis
Child terms with annotated genes: negative regulation of lamellipodium morphogenesis (2); positive regulation of lamellipodium morphogenesis (2)
